# Neural precursor cell, Undefined

Organism: Mus musculus
Source: CellMarker 2.0
Tissue: Undefined
Condition: normal

Marker genes (2):
- Sox2 (SRY (sex determining region Y)-box 2): experiment (PMID 31956038)
- αvβ5: experiment (PMID 31956038)

Papers: Zika Virus Targets Glioblastoma Stem Cells through a SOX2-Integrin α v β 5 Axis. Cell stem cell 2020 (PMID 31956038)
